# corneal epithelium

Organism: Homo sapiens
Source: TISSUES (Jensen lab), knowledge channel; confidence from 1 to 5
Aspect: BrendaTissueOBO

Posterior epithelium of cornea: the mesothelial layer covering the posterior surface of the posterior limiting lamina of the cornea; it was once believed to extend to the anterior surface of the stroma of the iris.

Genes annotated directly: confidence 4, UniProtKB-RC (6):
UPK1B, CLCA2, DAPL1, MGARP, CTSV, SLC4A4

Identifier: BTO:0000287
Parent terms: part of cornea
